# RNA polymerase core enzyme binding

Organism: Gallus gallus
Source: Gene Ontology annotations
Aspect: molecular function
Evidence codes: IEA electronic annotation

Binding to an RNA polymerase core enzyme, containing a specific subunit composition defined as the core enzyme.

Genes annotated directly (2):
- RPAP2 (RNA polymerase II associated protein 2): enables, IEA
- SCAF8 (SR-related CTD associated factor 8): enables, IEA

Further genes annotated to more specific terms (41):
- A0A8V0YCN1
- A0A8V0ZKV7
- AGO1 (argonaute 1, RISC catalytic component)
- AGO2 (argonaute 2, RISC catalytic component)
- AHR1A (aryl hydrocarbon receptor 1 alpha)
- AR (androgen receptor)
- CDC73 (cell division cycle 73)
- CTDP1 (CTD phosphatase subunit 1)
- CTR9 (CTR9 homolog, Paf1/RNA polymerase II complex component)
- ELOF1 (elongation factor 1 homolog)
- ELP2 (elongator acetyltransferase complex subunit 2)
- ERBB2 (erb-b2 receptor tyrosine kinase 2)
- ERCC4 (ERCC excision repair 4, endonuclease catalytic subunit)
- ESR1 (estrogen receptor 1)
- GPN1 (GPN-loop GTPase 1)
- HNRNPU (heterogeneous nuclear ribonucleoprotein U)
- LEO1 (LEO1 homolog, Paf1/RNA polymerase II complex component)
- MAF1 (MAF1 homolog, negative regulator of RNA polymerase III)
- NOP58 (NOP58 ribonucleoprotein)
- PAF1 (PAF1 homolog, Paf1/RNA polymerase II complex component)
- PCF11 (PCF11 cleavage and polyadenylation factor subunit)
- PCIF1 (PDX1 C-terminal inhibiting factor 1)
- RECQL5 (RecQ like helicase 5)
- RPRD1A (regulation of nuclear pre-mRNA domain containing 1A)
- RPRD1B (regulation of nuclear pre-mRNA domain containing 1B)
- RPRD2 (regulation of nuclear pre-mRNA domain containing 2)
- RTF1 (RTF1 homolog, Paf1/RNA polymerase II complex component)
- RTRAF (RNA transcription, translation and transport factor)
- SCAF4 (SR-related CTD associated factor 4)
- SMYD2 (SET and MYND domain containing 2)
- SMYD3 (SET and MYND domain containing 3)
- SPTY2D1 (SPT2 chromatin protein domain containing 1)
- SUPT4H1 (SPT4 homolog, DSIF elongation factor subunit)
- TAF7 (TATA-box binding protein associated factor 7)
- TBP (TATA-box binding protein)
- URI1 (URI1 prefoldin like chaperone)
- UVSSA (UV stimulated scaffold protein A)
- WAC (WW domain containing adaptor with coiled-coil)
- WDR43 (WD repeat domain 43)
- ZNF326 (zinc finger protein 326)
- ZNHIT6 (zinc finger HIT-type containing 6)

Identifier: GO:0043175
Parent terms: is a RNA polymerase binding
Child terms with annotated genes: RNA polymerase II complex binding (39); RNA polymerase III core binding (1); RNA polymerase I core binding (2)
